Organism: Homo sapiens
Source: DisGeNET, curated associations
Class: Acquired Abnormality

Associated genes (6):
- KLF5 (KLF transcription factor 5): score 0.50; CTD; 1 papers
- MMP2 (matrix metallopeptidase 2): score 0.50; CTD; 1 papers
- MMP9 (matrix metallopeptidase 9): score 0.50; CTD; 1 papers
- AGT (angiotensinogen): score 0.30; CTD; 2 papers
- ATP7A (ATPase copper transporting alpha): score 0.30; CTD; 1 papers
- S1PR1 (sphingosine-1-phosphate receptor 1): score 0.30; CTD; 1 papers

Disease: Neointima
UMLS: C2936380
